Regulator: mmu-miR-450b-5p
Species: Mus musculus
Database: RegNetwork

Targets (470):
Eif4a2, Ctdspl2, Gpm6b, Hspa2, Mbtd1, Marcksl1, Edn1, Tslp, Spink6, Igdcc4, Zbtb34, Ahcyl2, Ptp4a1, Tcf21, Paqr9, Elovl4, Mtfr1l, Zfp273, Utrn, Aff1, Sap30l, Amph, Armc2, Cutc, Adgrl2,
Slbp, Npat, Nol4l, Lrrc57, St3gal6, Dll1, Zmym4, Snx18, Atp2b4, Sbno1, Sgk1, Rai14, Lonrf1, Emg1, Xpot, Arpp21, Tmem255a, Snx16, Dnmt3b, Snx7, Stambpl1, Zdhhc6, Prkcd, Nptx1, Gclc,
Ube2g1, Irf2bpl, Tfrc, Hoxc4, Sec31a, Twist1, Camta1, Rbms3, Prtg, Fbxl2, Srp54a, Naa35, Zfand3, Rfx1, Efr3a, Tfb1m, Spry1, Zfp516, Exosc8, Slco5a1, Phox2b, Med12l, Ide, Srsf9, Brcc3,
Senp6, Kbtbd4, Gpr149, Cabp5, Eif4g2, Pja2, Pmp22, Npas3, Ythdf2, Camk1d, Gde1, Dab2ip, Prlr, Setd7, Hdgf, Gnas, Srsf7, Fmn1, Aplf, Cdc42ep3, Sh2d1a, Cadm1, Skap1, Reln, Cnga2,
Tuba4a, Cntn6, Tmem47, Itga5, Stpg3, Cdo1, Mbd1, Gnai2, Ocrl, Col11a2, Rnpc3, Arfgef1, Barhl2, Glcci1, Vezf1, Slc6a15, Mef2c, Trpm3, Cflar, Brpf1, Foxb1, Dcun1d4, Camk4, Stxbp5, Tlcd5,
Ptprt, Kcnip3, Ipo8, Reep1, Smyd5, Sema3f, Nlrp1c-ps, Skp2, Tm7sf2, Zbtb18, Cacnb2, Cops3, Atf1, Bcorl1, Mef2a, Rlf, Cdon, Rbm18, Pan2, Snap91, Gsc, Mxi1, Muc15, Dennd10, Tnrc6b,
Nup160, Gspt1, Sipa1l3, Fndc3b, Diaph2, Arl6ip5, Mllt3, Shank2, Pym1, Zfc3h1, Sh3kbp1, Gpr17, Ms4a2, Arid5b, Mmadhc, Ccdc88a, Rheb, Ski, Rbfox2, Mmp24, Tub, Atp8a1, Xrn2, Prrt2, B3gnt1,
Ptpmt1, Adnp, Adcyap1r1, Htr5a, Semg1, Slc12a6, Slc4a7, Zfx, B3galt5, Psmd12, Zfp939, Med26, Hs2st1, Memo1, Dop1a, Adam22, Dpy19l1, Chgb, Ltn1, Hnrnpa3, Barhl1, Onecut2, Stk39, Runx1t1, Ube2m,
Slc22a7, Ank3, Esr1, Nr2f1, Necab1, G3bp2, Cibar1, Crebzf, Fam162a, Rbmx, Lin7a, Smim26, Xkr4, Lonrf2, Isoc1, Csnk1g3, Caprin1, Fhip2b, Med13l, Actn1, Ptprz1, Psmf1, Zfp148, Runx1, Usp37,
Mll2, Nup37, Calm2, Zfp106, Ash1l, Atxn7l1, Acbd6, Pgm2, Arnt, Braf, B3galt1, Adam10, Pramel3a, Armcx2, Grp, Pbrm1, Pik3r4, Kcnd2, Pacrg, Fut9, Art3, Ndel1, Lrrc39, Rtn1, Cpsf6,
Ss18, Klhl20, Nrxn1, Ylpm1, Ctxn3, Zfp711, Dcbld2, Fam168b, Thrap3, Gapvd1, Phf20l1, Nrp2, Fkbp5, Bclaf3, Krt5, Txndc11, Zfp827, Gins3, Mast4, Klf7, Ezh2, Bcl2, Ino80d, Fubp1, Hesx1,
Kif17, Ppp3r1, Zfpm2, Rusc2, Celf2, Esrra, St8sia4, Lingo2, Foxp2, Pptc7, Sertad2, Exo5, Slc39a8, Adam19, Rsbn1, Sesn3, Arhgdib, Ly6g6d, Nherf2, Col2a1, Tmem253, Bptf, Dera, Ctnnd2, Oxr1,
Sox6, Atp2b2, Efnb2, Anp32b, Zbtb10, Nfatc2, Trappc8, Rassf5, Arid4b, Chi3l1, Setd2, Cxcl9, Dnttip1, Atf7ip, Zfp36l1, Cggbp1, Dennd11, Tmem176a, Dnmt3a, Rbms1, Tnfsf18, Sec14l1, Perp, 4921524J17Rik, Abhd17b,
Chek1, Ggt7, Hnrnpu, Ripor2, Myt1l, Eif5, Rps6kb1, Arhgef40, Kif5a, Atp2a2, Mecp2, Ybx1, Neurod1, Wwtr1, Trim9, Syncrip, Vash2, Vsnl1, Rab11a, C87436, Rab8b, Map3k11, Trio, Pitpna, Larp1b,
Ca1, Gpbp1l1, Map1b, Igf1, Slitrk4, Bcl7a, Ripk3, Usp9x, Dlx2, Ryr2, Gnai3, Htra3, Prss40, Mtcp1, Pdcd10, Hapstr1, Clspn, Tlcd4, Guf1, Phf20, Zbtb4, Kctd2, Igf1r, Dgkb, Tceal5,
Pgr, Arf6, Postn, Znrf3, Cacnb4, Nfia, Taco1, Zfand6, Prnd, Gpatch8, Asb8, Pcf11, Arhgef5, Nova1, Kmt2e, Ets2, Nsun4, Ephb1, Piezo2, Rap2c, Pdcd4, Grm8, Tent4b, Flrt3, Ppm1k,
Wdr6, Wwp1, Ntf3, Cdkn2b, Foxc1, Syne1, Atf2, Lef1, Cacna1e, Gm4876, Camkv, Crem, Rbpj, Smad4, Dync1li1, Hnrnph3, Adgrg1, Fastkd2, Zmym2, Tor1a, Csmd1, Tulp4, Fign, Dclk1, Qki,
Agfg1, Lrrn1, Sp8, Ccn1, Gprc5b, Rab3ip, Cntn3, Ahctf1, Parva, Pcdh17, Dyrk1a, Rce1, C1galt1, Rpgrip1l, Coil, Rgs4, Tnfsf11, Cpxcr1, Nr5a2, Nfib, Cpne2, Usp25, Col5a2, Arl5a, Ror1,
Grik2, Kat6b, Eif2s2, Nrp1, Kcnc2, Pou3f3, Slc17a6, Fcer1a, Coq8a, Dusp22, Klra3, Mapk8, Irak2, Dym, Bbx, Hnrnpa2b1, Fam13b, Tcerg1, Sgip1, Vdac3
